Organism: Gallus gallus
Source: Gene Ontology annotations
Aspect: biological process
Evidence codes: IEA electronic annotation

Genes annotated directly (2):
- MTF2 (metal response element binding transcription factor 2): involved in, IEA
- TIGD5 (tigger transposable element derived 5): involved in, IEA

Further genes annotated to more specific terms (5):
- A0A8V1A7R6
- COBL (cordon-bleu WH2 repeat protein)
- IRX1 (iroquois homeobox 1)
- IRX2 (iroquois homeobox 2)
- OSR1 (odd-skipped related transciption factor 1)

GO term: segment specification
The process in which segments assume individual identities; exemplified in insects by the actions of the products of the homeotic genes.
Identifier: GO:0007379
Parent terms: is a pattern specification process; part of segmentation
Child terms with annotated genes: somite specification (1); specification of nephron tubule identity (4)
